Ski2-like rna helicases (SKI2)
Drosophila melanogaster, FlyBase gene groups

Identifier: FBgg0001592
Parent terms: subgroup of Rna helicases (RNAHEL)

Members (3):
- tst (twister)
- Mtr4 (Mtr4 helicase)
- Brr2 (Brr2 U5 snRNP complex subunit)
